Organism: Mus musculus
Source: Mouse Genome Informatics, Mammalian Phenotype annotations of single-gene genotypes

Genes whose perturbation gives this phenotype (1):
- Cftr (CF transmembrane conductance regulator): Cftr<tm1Kth>/Cftr<tm1Kth> PMID:7560099

Phenotype: dilated Brunner's gland
stretched or widened aperture of the luminal space of one or more of the branched acinotubular glands found in the submucosa of the duodenum located above the Sphincter of Oddi; their main function is to produce a mucus-rich alkaline secretion (containing bicarbonate) to protect the duodenum from the acidic content of chyme, provide an alkaline condition for the intestinal enzymes to be active (thus enabling absorption to take place), and lubricate the intestinal walls; they also secrete urogastrone, which inhibits parietal and chief cells of the stomach from secreting acid and their digestive enzymes
Identifier: MP:0012519
Synonyms: Brunner's gland dilation; dilated Brunner's glands; dilated duodenal gland; dilated duodenal glands; dilated gland of Brunner; dilated glands of Brunner
Parent terms: is a abnormal Brunner's gland morphology
